# structural molecule activity conferring elasticity

Organism: Homo sapiens
Source: Gene Ontology annotations
Aspect: molecular function
Evidence codes: IDA direct assay; IEA electronic annotation; ISS sequence or structural similarity; TAS traceable author statement

The action of a molecule that contributes to the structural integrity of a complex or assembly within or outside a cell, providing elasticity and recoiling.

Genes annotated directly (2):
- AHNAK (AHNAK nucleoprotein): enables, IEA; ISS (occurs in skeletal muscle tissue) PMID:21940993
- TTN (titin): enables, TAS PMID:23283722; IDA PMID:9804419

Further genes annotated to more specific terms (9):
ELN EMILIN1 EMILIN2 EMILIN3 FBLN2 FBLN5 FBN1 FBN2 LAMC1

Identifier: GO:0097493
Parent terms: is a structural molecule activity
Child terms with annotated genes: extracellular matrix constituent conferring elasticity (9)
